# bicarbonate transmembrane transporter activity

Organism: Homo sapiens
Source: Harmonizome dataset GO Molecular Function Annotations 2023
Set type: molecular function
Association: gene-molecular function associations from curated gene annotations
Measurement: association by literature curation

Catalysis of the transfer of bicarbonate from one side of a membrane to the other. Bicarbonate is the hydrogencarbonate ion, HCO3-. (Gene Ontology, GO_0015106)

Genes (23):
BEST1 CFTR SLC26A1 SLC26A10P SLC26A2 SLC26A3 SLC26A4 SLC26A5 SLC26A6 SLC26A7 SLC26A8 SLC26A9 SLC39A10 SLC39A12 SLC39A14 SLC39A4 SLC39A5 SLC39A6 SLC39A8 SLC4A1 SLC4A11 SLC4A3 SLC4A8

Link: http://amigo.geneontology.org/amigo/term/GO:0015106
